ADAM9 (Homo sapiens): relations recorded in MSigDB transcription factor motif sets

ADAM9 has its expression controlled by AHR; ATF2; CEBPA; CREB1; ESRRA; LEF1; PITX2; RXRB; TCF4; VSX1.